Relations of Homo sapiens FAM76A in MSigDB transcription factor motif sets, through Pathway Commons

FAM76A has its expression controlled by ATF2; FOXO4; GATA1; GTF3A; MEIS1; MIF; NFIL3; PAX4; RFX1; SP1; SRY; TFAP2A; TFAP2C; TFDP1.